# cerebrooculofacioskeletal syndrome 2

Organism: Danio rerio
Source: Alliance of Genome Resources disease annotations
Evidence codes: IEA electronic annotation

A cerebrooculofacioskeletal syndrome that has material basis in compound heterozygous mutation in the DNA repair gene XPD (ERCC2) on chromosome 19q13.

Associated genes (1):
- ercc2 (ERCC excision repair 2, TFIIH core complex helicase subunit): implicated via orthology, IEA based on ERCC2 (Hsa)

Identifier: DOID:0080912
Synonyms: COFS2
Parent terms: is a cerebrooculofacioskeletal syndrome; is a arthrogryposis multiplex congenita; is a intellectual disability; is a cataract; is a Craniofacial Abnormalities
